GO term: aerobic electron transport chain
Species: Gallus gallus
Database: Gene Ontology annotations
Description: A process in which a series of electron carriers operate together to transfer electrons from donors such as NADH and FADH2 to oxygen to generate a transmembrane electrochemical gradient.
Identifier: GO:0019646
Parent terms: is a aerobic respiration; is a respiratory electron transport chain; part of oxidative phosphorylation
Child terms with annotated genes: mitochondrial electron transport, NADH to ubiquinone (25); mitochondrial electron transport, succinate to ubiquinone (3); mitochondrial electron transport, ubiquinol to cytochrome c (10); mitochondrial electron transport, cytochrome c to oxygen (16)
Aspect: biological process
Evidence codes: IEA electronic annotation

Genes annotated directly (1):
- MT-CO3: involved in, IEA

Further genes annotated to more specific terms (51):
NDUFS6 NDUFB9 NDUFC2 COX7A2 COX5B MT-ND6 NDUFA8 NDUFB3 COX4I1 UQCR10 A0A3Q3AUQ1 NDUFS3 A0A8V0YFA0 NDUFB8 COX7B SDHD MT-ND2 NDUFB6 MT-CYB NDUFB2 COX8A MT-ND5 NDUFV2 COX6C NDUFS2
NDUFV1 COX7C NDUFA11 UQCRFS1 NDUFA10 NDUFS1 CYTB UQCR11 NDUFS7 MT-ND1 UQCRQ UQCRHL MT-ND4 A0A1L1RQ94 ND5 CYCS ND2 SDHC A0A8V0ZUL9 COX6A1 UQCRB COX5A NDUFS8 COX7A2L MT-ND3
SDHA
